Organism: Dictyostelium discoideum
Source: Gene Ontology annotations
Aspect: molecular function
Evidence codes: IBA biological aspect of ancestor; IPI physical interaction

Genes annotated directly (4):
- rasS (Ras GTPase): enables, IPI with pikA PMID:23843627; IPI with pikB PMID:23843627; IPI with pikF PMID:23843627
- atg6A (autophagy protein 6): enables, IBA
- rasG (Ras GTPase): enables, IPI with pikA PMID:23843627; IPI with pikB PMID:23843627; IPI with pikF PMID:23843627
- atg6B (autophagy protein Apg6 family protein): enables, IBA

GO term: phosphatidylinositol 3-kinase binding
Binding to a phosphatidylinositol 3-kinase, any enzyme that catalyzes the addition of a phosphate group to an inositol lipid at the 3' position of the inositol ring.
Identifier: GO:0043548
Synonyms: phosphoinositide 3-kinase binding; PI3K binding
Parent terms: is a protein binding
